# GOBP_NEGATIVE_REGULATION_OF_CD4_POSITIVE_ALPHA_BETA_T_CELL_PROLIFERATION

Organism: Homo sapiens
Source: MSigDB 2026.2.Hs, GO biological process

negative regulation of CD4-positive, alpha-beta T cell proliferation

Members (9):
- ARG2 (arginase 2)
- TWSG1 (twisted gastrulation BMP signaling modulator 1)
- TARM1 (T cell-interacting, activating receptor on myeloid cells 1)
- LGALS9C (galectin 9C)
- LGALS9 (galectin 9)
- VSIR (V-set immunoregulatory receptor)
- LGALS9B (galectin 9B)
- CD274 (CD274 molecule)
- XCL1 (X-C motif chemokine ligand 1)

Exact source: GO:2000562
